Gene set: RH-41
Species: Homo sapiens
Database: Harmonizome dataset COSMIC Cell Line Gene CNV Profiles
Description: cell line derived from soft_tissue (Cancer Cell Line Encyclopedia)
Set type: cell line
Association: gene-cell line associations by copy number variation of gene across cell lines
Measurement: copy number variation by microarray

Low copy number (1):
RHD
